Organism: Mus musculus
Source: Gene Ontology annotations
Aspect: molecular function
Evidence codes: IBA biological aspect of ancestor; IEA electronic annotation; IMP mutant phenotype; ISO sequence orthology; ISS sequence or structural similarity

Genes annotated directly (1):
- Mgat2 (mannoside acetylglucosaminyltransferase 2): enables, IMP PMID:12417412; IEA; ISS; IBA; 1 more

GO term: alpha-1,6-mannosylglycoprotein 2-beta-N-acetylglucosaminyltransferase activity
Catalysis of the reaction: UDP-N-acetyl-D-glucosamine + alpha-D-mannosyl-1,6-(N-acetyl-beta-D-glucosaminyl-1,2-alpha-D-mannosyl-1,3)-beta-D-mannosyl-R = UDP + N-acetyl-beta-D-glucosaminyl-1,2-alpha-D-mannosyl-1,6-(N-acetyl-beta-D-glucosaminyl-1,2-alpha-D-mannosyl-1,3)-beta-D-mannosyl-R.
Identifier: GO:0008455
Synonyms: alpha-1,6-mannosylglycoprotein beta-1,2-N-acetylglucosaminyltransferase activity
Parent terms: is a acetylglucosaminyltransferase activity; is a catalytic activity, acting on a glycoprotein
